# Sf1

Organism: Mus musculus
Source: miEAA, TransmiR Transcription factors precursor

microRNAs (2):
mmu-mir-202 mmu-mir-383
